Organism: Homo sapiens
Source: Enrichr library Virus-Host PPI P-HIPSTer 2020
Set type: human proteins that interact, or are predicted to interact, with a virus or viral protein
Resource: http://phipster.org/

Genes (33):
YWHAB, CD8A, STAT3, LILRB2, AP2A1, ELAVL1, SRC, ARHGEF4, FLNA, YWHAZ, YWHAH, MXRA8, ITGA4, SFN, TERF1, BAG3, YWHAQ, ATM, BRCA1, GRB2, YWHAE, TERF2, FN1, NPM1, APP,
VCAM1, KIR3DS1, STAT1, YWHAG, EP300, IGSF8, CSNK2A1, TRGV3

Gene set: Norovirus GII/Hu/JP/2001/GII.P12_GII.12/Saitama/T15 VP1 (gene: VP1)
